Organism: Homo sapiens
Source: Gene Ontology annotations
Aspect: biological process
Evidence codes: IBA biological aspect of ancestor; IDA direct assay; IEA electronic annotation; IMP mutant phenotype; ISS sequence or structural similarity; TAS traceable author statement

Genes annotated directly (6):
- FMNL1 (formin like 1): involved in, ISS; IEA
- VIL1 (villin 1): involved in, IDA PMID:16921170; IDA PMID:17182858; IDA PMID:19808673; TAS PMID:2846586; 1 more
- GSN (gelsolin): involved in, IMP (part of T cell) PMID:23575248; IDA PMID:3020431; IBA; IEA
- DSTN (destrin, actin depolymerizing factor): involved in, TAS PMID:8399167; IBA
- SCIN (scinderin): involved in, IMP PMID:11568009; IBA; IEA
- SRGAP2 (SLIT-ROBO Rho GTPase activating protein 2): involved in, IDA PMID:21148482

Genes annotated directly: involved in, IBA (7):
SVIL, CFL1, VILL, CAPG, CFL2, FLII, AVIL

Further genes annotated to more specific terms (2):
- GMFB (glia maturation factor beta)
- GMFG (glia maturation factor gamma)

GO term: actin filament severing
The process in which an actin filament is broken down into smaller filaments.
Identifier: GO:0051014
Synonyms: F-actin severing
Parent terms: is a actin filament-based process
Child terms with annotated genes: actin filament debranching (2)
